# regulation of angiotensin-activated signaling pathway (GO:0110061)

Organism: Mus musculus
Source: miEAA, GO Annotations indirect mature

microRNAs (10):
mmu-let-7b-5p, mmu-miR-136-5p, mmu-miR-148a-3p, mmu-miR-324-3p, mmu-miR-3473c, mmu-miR-466i-3p, mmu-miR-494-3p, mmu-miR-511-3p, mmu-miR-582-5p, mmu-miR-669f-3p
